Organism: Homo sapiens
Source: Enrichr library ARCHS4 Kinases Coexp
Set type: genes whose expression correlates most with the named gene across public RNA-seq samples
Resource: http://amp.pharm.mssm.edu/archs4

Genes (299):
ABCE1, AHCY, ANAPC1, ANLN, ARHGAP11A, ARHGAP19, ASPM, ATIC, AURKA, AURKB, BIRC5, BLM, BRCA1, BRCA2, BUB1, BUB3, CAD, CBX2, CCNA2, CCNB1, CCNB2, CCNF, CCT2, CCT3, CCT4,
CCT5, CCT6A, CCT7, CCT8, CDC20, CDC25A, CDC25C, CDC45, CDC6, CDC7, CDCA2, CDCA3, CDCA4, CDCA5, CDCA7, CDCA7L, CDCA8, CDK1, CDKN3, CENPA, CENPE, CENPF, CENPN, CENPO, CENPU,
CEP55, CHAF1A, CHEK1, CIP2A, CIT, CKAP2, CKAP2L, CKAP5, CKS1B, CKS2, CNOT1, CRIPTO, CSE1L, CTPS1, DCP2, DDIAS, DDX21, DEK, DEPDC1, DEPDC1B, DHFR, DHX15, DHX9, DIAPH3, DLGAP5,
DNAJC9, DSCC1, DTL, E2F8, ECT2, EIF3B, EPRS1, ERCC6L, ESPL1, ETF1, EXO1, EZH2, FANCI, FBXO5, FEN1, FOXM1, G2E3, G3BP1, GART, GINS1, GMNN, GMPS, GTSE1, H2AZ1, HASPIN,
HEATR1, HELLS, HJURP, HMGB2, HMGB3, HMMR, HNRNPA1, HNRNPA2B1, HNRNPAB, HNRNPC, HNRNPD, HNRNPF, HNRNPR, HNRNPU, HSP90AB1, HSPA9, HSPD1, IARS1, IGF2BP1, IGF2BP3, ILF2, ILF3, INCENP, IPO5, IPO7,
IQGAP3, JADE1, JPT2, KDM1A, KIF14, KIF15, KIF18B, KIF20A, KIF20B, KIF22, KIF23, KIF2C, KIF4A, KIFC1, KNL1, KNSTRN, KNTC1, KPNA2, KPNB1, L1TD1, LARP1, LARS1, LBR, LDHB, LIN28A,
LMNB1, LMNB2, LRPPRC, MAD2L1, MASTL, MCM10, MCM2, MCM3, MCM4, MCM6, MCM7, MCM8, MDC1, MELK, MGME1, MIS18A, MIS18BP1, MKI67, MND1, MSH2, MSH6, MTHFD2, MYBL2, NAA50, NASP,
NCAPD2, NCAPG, NCAPG2, NCAPH, NDC1, NDC80, NEK2, NEMP1, NOLC1, NONO, NPM1, NSD2, NUDT21, NUF2, NUP153, NUP155, NUP188, NUP205, NUSAP1, OIP5, ORC1, PA2G4, PAICS, PARP1, PARPBP,
PBK, PCNA, PFAS, PHC1, PHGDH, PIMREG, PLK1, PLK4, POLA1, POLQ, POU5F1, PRC1, PRKDC, PRR11, PSIP1, PTGES3, PTTG1, QSER1, RACGAP1, RAD21, RAD51AP1, RAD54B, RAD54L, RAN, RBBP8,
RBPMS2, RCC1, RCC2, RFC3, RFC4, RFWD3, RRM1, RRM2, RRP1B, RUMY1, RUMY2, RUMY3, RUMY4, RUVBL1, SACK1D, SAE1, SALL4, SEPHS1, SERBP1, SF3B3, SGO1, SGO2, SHCBP1, SINHCAF, SKA3,
SLC16A1, SLC7A3, SMARCC1, SMC1A, SMC2, SMC3, SMC4, SPAG5, SPDL1, SRPK1, SRSF1, SRSF10, SSRP1, STIL, SUPT16H, SYNCRIP, TACC3, TARS1, TCOF1, TCP1, TERF1, TICRR, TIMELESS, TMPO, TOP2A,
TOPBP1, TPX2, TRIM28, TRIM71, TRIP13, TROAP, TSR1, TTK, TUBA1B, TUBB, UBA2, UBE2C, UBE2T, USP1, USP44, VRK1, VRTN, WDHD1, XPO1, XPO5, XRCC5, XRCC6, ZWILCH, ZWINT

Set: BUB1B human kinase ARCHS4 coexpression
